Organism: Escherichia coli K-12
Source: Gene Ontology annotations
Aspect: biological process
Evidence codes: IMP mutant phenotype

Genes annotated directly (1):
- uvrD (DNA helicase II): acts upstream of or within, IMP PMID:10632890

GO term: rolling circle DNA replication
A DNA-dependent DNA replication process in which a single-stranded DNA molecule is synthesized from a circular duplex template. Replication typically does not cease when one circumference has been replicated, but continues around the circumference several more times, producing a long single strand comprising multimers of the replicon.
Identifier: GO:0070581
Synonyms: rolling circle replication
Parent terms: is a DNA-templated DNA replication
